Organism: Bos taurus
Source: Gene Ontology annotations
Aspect: biological process
Evidence codes: IBA biological aspect of ancestor; IEA electronic annotation; ISS sequence or structural similarity

Genes annotated directly (5):
- ANKZF1 (ankyrin repeat and zinc finger peptidyl tRNA hydrolase 1): involved in, ISS
- AQP1 (aquaporin 1): involved in, ISS
- OSER1 (oxidative stress responsive serine rich 1): involved in, IBA
- PPIF (peptidylprolyl isomerase F): involved in, ISS; IBA
- RHOB (ras homolog family member B): involved in, ISS; IEA

Genes annotated directly: involved in, IEA (25):
A0AAF6YHR7, ABL1, CYP1B1, ECT2, EDN1, FABP1, HDAC6, IL6, MAPK13, MAPK7, NET1, NFE2L2, PARK7, PLEKHA1, PPEF2, PRKCD, RELA, RIPK1, RIPK3, SETX, SIRT1, TNFAIP3, TRPA1, TRPM2, ZNF580

GO term: cellular response to hydrogen peroxide
Any process that results in a change in state or activity of a cell (in terms of movement, secretion, enzyme production, gene expression, etc.) as a result of a hydrogen peroxide (H2O2) stimulus.
Identifier: GO:0070301
Parent terms: is a cellular response to reactive oxygen species; is a response to hydrogen peroxide
